microRNA set: cytosolic small ribosomal subunit (GO:0022627)
Species: Mus musculus
Database: miEAA, GO Annotations indirect mature

microRNAs (32):
mmu-miR-466m-3p, mmu-miR-3082-5p, mmu-miR-375-3p, mmu-miR-224-5p, mmu-miR-674-5p, mmu-miR-876-5p, mmu-miR-881-3p, mmu-miR-340-5p, mmu-miR-466c-3p, mmu-miR-1195, mmu-miR-9-5p, mmu-miR-1a-3p, mmu-miR-3065-5p, mmu-miR-5135, mmu-miR-695, mmu-miR-5119, mmu-miR-3089-5p, mmu-miR-694, mmu-miR-1955-3p, mmu-miR-362-5p, mmu-miR-1199-5p, mmu-miR-466b-3p, mmu-miR-125b-2-3p, mmu-miR-1b-5p, mmu-miR-290a-5p,
mmu-miR-149-5p, mmu-miR-3473d, mmu-miR-292a-5p, mmu-miR-466p-3p, mmu-miR-759, mmu-miR-466o-3p, mmu-miR-3113-5p
